Organism: Homo sapiens
Source: Enrichr library Rummagene kinases
Set type: gene sets mined from supplementary tables of open-access papers
Resource: https://rummagene.com/

Genes (731):
CFTR H2AC4 CIPC MFSD8 CTAG1A CEP43 RGS3 FHL5 DPY19L2P1 OR5H2 PYHIN1 NUTM2G SLC17A4 RTRAF MAGEA9 TRPM8 IFNA8 CCDC62 CHRM2 CPEB1 CTAGE6 UGT2B10 EXO1 PPP1R2B LTN1
GSTA3 FOXD4L3 LRRC37A2 CASP7 GPHRA MAGEA9B SEC22C DISC1 ZNF286B ARMC3 CHRNE HSD3B2 MYH11 SP3 UBE2D1 MFAP3L TRAF5 NUP210L RANBP2 AGTR2 CENATAC UNC80 OR2A7 TSPEAR AKAP13
GTF2H2C_2 PCDHA6 NCAN KRTAP19-1 DENND2B TRIM49B SPATA24 PCDHA9 MAGEB18 TMPRSS11F BRIP1 TENM2 CHCHD6 SYNPR SLC38A9 GSTA2 CBLL2 S100A11 LSM1 BOLA1 OR52L2P HAUS2 KIR3DL1 AMY2B PCDHGB1
TDRD12 KIR2DS2 KIR2DL5B KRTAP10-6 IFNA1 NLRP4 UBN2 ZNG1F OR4A47 TRIM43 LY6H TRIM49C PARG PCDHGA3 KRTAP10-5 BRD2 TRIM49 OR6C74 PCDHGA7 WFDC8 BBS12 H3C13 RALGPS2 OR5H8 NPM1
CCDC152 GBP5 MAGED1 DCTN5 B3GALNT2 MEIS3P1 PLP1 NAA10 HSPB8 KRTAP10-11 KIR3DL2 GPN3 TRIM24 SERF1B KRTAP10-12 UGT2B7 AMY1A ACTRT1 PRMT9 TCEAL5 NAGPA SNRPGP15 TRIM64C IFNA13 JADE3
UTP4 OFD1 APOLD1 PLG KIR2DL4 SLFN14 IFNA7 TMSB15A TMEM102 CEP72 SLC31A1 SNX24 MATN3 PIK3R4 ATRIP SYTL4 CT55 OR2W3 MEIS3 NSF ZNG1A C6 ZC3H12C OR10A6 CHRNB2
PTTG3P DCTPP1 SGSM2 PCDHGA1 COX7A2P2 POLA2 FASTKD2 ITLN2 UGT1A9 MGST1 ITLN1 IFNA2 TPM3 PCDHA11 RPS6KA6 ALG2 HNRNPF OR4A5 MEGF9 MAGEA4 TNMD ZNG1E OR5D18 MAST1 ELOVL5
TRIM64B MIA2 ITGA6 MS4A13 EIF3G LPIN2 AKAP3 TNPO3 ZNF711 ROBO2 OR2H1 NFKB1 NUDT10 RTL8C PRG4 SFMBT1 FKBP15 BRCC3 BRDT PUM2 ANXA5 SYT16 UGT2B28 NUTM2E PPP1R2
C1RL ODAD4 GABPB2 FOXD1 PCDHGA8 FAM47B TBC1D8B SHISA3 MAGEA6 PPP1R2P1 ABL1 WASHC2A KITLG PIAS1 OR4A8 FOXD4 UGT2B4 CCDC126 H2BC18 RNF139 MLLT11 NUTM2F ATL1 AMY1C MDH1B
LGALS2 TASOR2 SCAPER PHC1 CLDN10 OR1B1 MNDA TATDN1 MDM4 PTH FCGR3B XPC KRTAP10-10 PMS2 TTBK1 AASS NDUFB9 CSDE1 TRIM64 IARS2 CTNNA3 TMEM68 LIG1 DPY19L2P2 HCCS
PLCXD2 NUTM2B CHUK USP22 ZFP62 GRIN3A ZNG1B FOXD4L4 TRIM49D1 OR52E2 RUSF1 RCN2 OR4K5 ATP6V0A1 CCND2 HEXA SLC40A1 GPHRB KIAA1143 KRTAP19-3 MGAT1 KIR2DS1 NRAP PSMA4 MAGEA1
AKT3 ARHGEF28 HSD3B1 TP53RK CDC42SE1 ERCC6L2 ZNF622 ABCC10 KRTAP10-8 FAM47C IFNA21 CCDC97 BAAT OR8G1 DEFB115 KRTAP10-2 MAGEA10 RNF26 GCG NUTM2D CCT8L2 OR2A4 C8orf44-SGK3 RAP1GDS1 SSUH2
ATF5 TGFBR2 TCEAL3 CEP112 HECTD4 BAG4 FCRL2 NAP1L2 KIR2DL1 UGT1A3 UBTFL6 KIF15 KIR2DL3 DPY19L2 NEMP2 PEAK1 LRIG1 IFNA14 PCDHA13 HBB FAM177A1 IFNA17 TMEM150C OR56A3 OR8B2
PCDHA5 SMAD3 USP30 SGCE SPART PTK2 GYPA NDUFA9 ZSWIM5 GIN1 PHB1 RIC1 L3MBTL2 CCDC90B MGST3 RAB42 UGT1A4 CGGBP1 SLC49A4 THUMPD1 PTTG1 ACSL4 PUM1 ERCC4 FRG1
KIR2DL5A PTPN6 FAM216A CREM PDILT NOX4 STAT1 SCAMP5 H3C15 ULBP2 MOBP ANPEP DMRTC1 ATP1A2 WDR11 ACMSD CNP ULBP3 FGF13 KRT6B DTNA POLR2J3 CTAGE1 CCT8L1P MAGEA2B
OR5H1 GPR15LG DEFB125 ERLIN2 NUDT11 UGT1A8 SNRPG SNRPC GTF2H2 ZNG1C DYRK4 HEATR1 FRG2C UGT1A10 ENY2 SMAD4 RSPRY1 CTAGE4 NUP62 MCFD2 KIR3DS1 ARHGAP24 CHERP PCDHA7 PCDHGB4
FGF11 XPO5 RAVER2 RTL8A FRG2 AMD1 ZNF136 TGS1 HTR5A DACH2 CHSY1 APCS CASP4 SMCO2 KRTAP10-3 CCSER1 ZKSCAN5 GTF2H1 MAGEA12 MAGEA8 TSR1 KRTAP19-5 OR8B3 NFIX GCLM
PCDHGA2 PCDHGB8P PCTP AP1B1 BSDC1 CTAGE8 PCARE UGT1A5 NUMA1 RBM26 KIR2DP1 ERP29 PCDHA2 NRAS TBP SRPRB TAF13 TMEM116 CCNB1 RB1 RTBDN BNIP1 DERPC NOC3L TAS2R4
P2RY14 LIPK DMRTC2 CCND1 TRMT10C TTC7A EIF2S1 MS4A8 COX7A2 LYVE1 TBC1D20 STX17 TINF2 ZNF655 FCGR3A KRTAP10-1 CUL4B BIRC3 PCDHGA5 PPARG RNASE2 FOXD4L1 KRTAP10-4 ACIN1 POLH
PALLD KIR2DL2 GIMAP6 KIR2DS5 PCDHGA6 KRTAP19-6 MIMS2 CNGB3 SUPV3L1 DEFB131A NR3C1 SGMS2 H3C2 SS18L2 SOWAHA TCEAL7 TRIM51 KCNK2 GRM7 ABHD18 ALDH9A1 TM4SF4 KRT6C USP50 ABLIM1
SERF1A SND1 CASP5 SEC61B ZFP30 OR5P3 TAAR8 AMY2A IFNA5 CDC14B CTAG1B IL4I1 CTAGE15 IFNA10 UGT1A6 PSME3IP1 PPIP5K2 RNASE3 MAEL TCEA1 CRYZL1 RAB32 PIGP KIR2DS4 FURIN
H3C14 CD5 ARHGAP4 TRIM77 UGT1A7 PCDHA10 PCDHA4 EHBP1 TAAR2 NIBAN1 RAB4A PSMB1 BPNT1 TIMCC PCDHGB2 MAGEA3 CDIN1 TYW3 CHTF8 RTL8B CLIP2 AMY1B MEP1B ADAMTS12 KIR2DS3
NET1 KRTAP10-9 UGT2B17 CBLL1 ZBTB44 OR2A12 IFNA4 LYPD4 BMP15 PPP2R2B LRRC57 SIMC1 NECAP1 PCDHGB5 PLK5 GYPE APOC1 ELK4 IFNA16 COPS7B LRRC37A3 FAM184A ZNF354C TRIM51G RIPK1
SKA2 KCTD18 CFAP410 FOXD4L5 PCDHA3 MORN5 NINJ1 CD2 CTAGE9 POLR2J2 DUSP23 MGAM MTCP1 OR6N1 GSTA1 IRAK4 ENPP3 KIR3DP1 SERPINB10 OR52L1 FAM47DP UGT2B11 POLR2J DEFB131B CRYZ
UBE2Q2 HDGFL2 GPR150 UQCC2 AMTN WASHC2C FAM47E-STBD1 EDEM3 PLOD2 NOTCH2 MED26 TUBE1 H2BC13 TAS2R41 PBDC1 PTPRN LRRC37B CD27 FOXD4L6 PPP1R8 OCRL MEF2A KIR3DL3 BACH1 FAM229B
TATDN2 CD38 OR4F6 NDUFA8 CMC4 NUB1 PWWP3B UGT2B15 MAGEA2 OR4A15 H2AC21 GYPB FAM47E UBE2Q1 ZNF394 CCDC88B ZNF124 ITSN1 ANGPTL1 MAGEA11 SGK3 B3GALNT1 SETMAR GK2 OR6C6
DMRTC1B GTF2H2C CCKBR H2AC8 CHRDL1 PALB2 TTC3 CFAP73 BIRC2 IFNA6 ATP1A4 FSHB TSLP NR2C2AP SRGAP2 HBD UBTFL1 PRKAG2 PALM2AKAP2 RGS5 ASCL3 KATNB1 OR5H15 HSPBAP1 ZNF670
M6PR PCDHGA4 FBXL20 OR1M1 PTTG2 GATA2 FAS FUT4 TRIM43B OR4C45 ZNF286A NBR1 MEIS3P2 KRT6A UBE2U CDC14C BEX3 SLAIN1 NUDT17 LRRC37A PCDHA8 PCCA TRAPPC2 GSTA5 BCL2A1
PIP STT3B PCDHA1 NUDCD1 ACSM5 RNF220 SLC7A2 TRIM49D2 ENAH SDCBP OR4A4P CFAP126 SLC13A3 BMX PEG10 KCNMB3 PRR11 ULBP1 NUTM2A FAM47A FRG2B AKR1D1 CORO1A ARAP1 PUS7L
BEX4 SLC25A44 MED12L COMP KCNIP4 PCDHGA9

Gene list: PMC4430703-leu2014331x15.xlsx-Sup Table S13-DDR genes-List Of Genes Bound By The BRCA1-BCLAF1-SF3B1 Complex DDR1
Study: PMC4430703
